GO term: postsynaptic modulation of chemical synaptic transmission
Species: Sus scrofa
Database: Gene Ontology annotations
Description: Any process, acting in the postsynapse that results in modulation of chemical synaptic transmission.
Identifier: GO:0099170
Parent terms: is a modulation of chemical synaptic transmission
Aspect: biological process
Evidence codes: IEA electronic annotation

Genes annotated directly: involved in, IEA (11):
ATG5, DCC, GRM3, INA, NEFL, RASGRF2, SLC1A1, SNX14, SORCS3, TRIO, WNT5A
